negative regulation of smooth muscle cell apoptotic process (GO:0034392)
Rattus norvegicus, miEAA, GO Annotations mature

microRNAs (1):
rno-miR-21-5p
